microRNA set: positive regulation of mesenchymal stem cell differentiation (GO:2000741)
Species: Mus musculus
Database: miEAA, GO Annotations indirect mature

microRNAs (14):
mmu-miR-145a-5p, mmu-miR-202-5p, mmu-miR-343, mmu-miR-124-5p, mmu-miR-208a-3p, mmu-miR-124-3p, mmu-miR-712-5p, mmu-miR-3473c, mmu-miR-21a-5p, mmu-miR-26a-5p, mmu-miR-499-5p, mmu-miR-219a-5p, mmu-miR-223-3p, mmu-miR-202-3p
